# Trans-synaptic Signaling (GO:0099537)

Organism: Homo sapiens
Source: Enrichr library GO Biological Process 2026
Set type: genes annotated to a Gene Ontology biological process
Resource: http://www.geneontology.org/

Genes (12):
- IGSF21 (immunoglobin superfamily member 21)
- PTPRD (protein tyrosine phosphatase receptor type D)
- C1QL1 (complement C1q like 1)
- CBLN4 (cerebellin 4 precursor)
- CBLN2 (cerebellin 2 precursor)
- C1QTNF3 (C1q and TNF related 3)
- C1QL2 (complement C1q like 2)
- C1QL3 (complement C1q like 3)
- C1QL4 (complement C1q like 4)
- IL1RAPL1 (interleukin 1 receptor accessory protein like 1)
- CBLN3 (cerebellin 3 precursor)
- CBLN1 (cerebellin 1 precursor)
